Disease: vestibular disease
Species: Xenopus tropicalis
Database: Alliance of Genome Resources disease annotations
Description: An inner ear disease that is located in the vestibular system.
Identifier: DOID:3426
Synonyms: vertigo, vestibular disorder; vestibular diseases
Parent terms: is a inner ear disease
Child terms with annotated genes: enlarged vestibular aqueduct (5); Kabuki syndrome (2); Bilateral Vestibulopathy (1); Vertigo (10)
Evidence codes: IEA electronic annotation

Associated genes (1):
- kcna10 (potassium channel, voltage gated shaker related subfamily A, member 10): implicated via orthology, IEA based on Kcna10 (Mmu)

Further genes annotated to more specific terms (18):
aqp4, atp6v1b1, foxi1, hsp70, hspa1b, hspa1l, kcnj10, kdm6a, kmt2d, LOC100487834, mhc1-uaa, mhc1-uca, mhc2-dab, mthfr, ptpn22, rfc1, slc26a4, slc26a4l
